Pathway: adefovir pharmacokinetics pathway
Species: Rattus norvegicus
Database: Rat Genome Database Pathway Ontology annotations
Description: The pathway of processing - absorption, distribution, metabolism or elimination - of adefovir. Genetic variations can result in changes in the availability of the drug.
Identifier: PW:0001617
Parent terms: is a adefovir drug pathway
Evidence codes: ISO sequence orthology

Genes annotated directly: ISO from SMPDB (4):
- Nme2 (NME/NM23 nucleoside diphosphate kinase 2)
- Nme1 (NME/NM23 nucleoside diphosphate kinase 1)
- Ak2 (adenylate kinase 2)
- Ak1 (adenylate kinase 1)
